Organism: Macaca mulatta
Source: Gene Ontology annotations
Aspect: cellular component
Evidence codes: IBA biological aspect of ancestor; IEA electronic annotation

Genes annotated directly (3):
- A0A5K1VB26: part of, IBA; IEA
- ETF1: part of, IBA
- GSPT1 (G1 to S phase transition 1): part of, IBA; IEA

GO term: translation release factor complex
A heterodimeric complex involved in the release of a nascent polypeptide chain from a ribosome.
Identifier: GO:0018444
Synonyms: eukaryotic peptide chain release factor
Parent terms: is a protein-containing complex; part of cytoplasm
